NCI-H1299
Homo sapiens, Enrichr library DepMap CRISPR GeneDependency CellLines 2023

Set type: genes whose CRISPR knockout reduces the fitness of a cancer cell line
Resource: https://depmap.org/

Genes (340):
AARS2, ADAT3, AIFM1, ARMC5, ARPC2, ATIC, ATP2B1, ATP5MC1, ATP5ME, ATP5MG, ATP5PO, ATXN10, BAP1, BARD1, BRCA1, BTAF1, C17orf58, C19orf47, C1D, C9orf78, CA5A, CADM4, CAMLG, CARM1, CBLC,
CCDC12, CCDC137, CCDC43, CD177, CDH2, CDK6, CDS2, CEP55, CERS2, CHST8, CHTOP, CIT, CLK2, COA7, COX5B, COX6B1, CRYGD, CTAGE9, CTDNEP1, CTNNA1, CWC25, CXADR, CYB5B, CYP2A13, DDA1,
DDX1, DDX19A, DHX30, DMKN, DMRTC2, DNAJC19, DNLZ, DPH1, DRAP1, E2F3, EEF1A1, EFNA3, EHMT2, EID2, EIF1AY, EIF5AL1, EIF5B, EMC1, EMC4, EPC2, ERAL1, EXOC4, EXOC8, FAAP24, FARS2,
FBXO42, FCGR1A, FCHO2, FERMT2, FFAR2, FIMP1, FLII, FOSL1, FOXO3, FPGS, GFM1, GID4, GLMN, GMNN, GOLGA8N, GOLGA8R, GPAT2, GPI, GRAP, H3-3B, HAPLN2, HARS2, HEXIM1, HJV, HK2,
HNRNPA1L2, HSD17B4, IDH3A, IFNL3, IL17D, IMMT, IMPDH2, INTS14, INTS15, INTS4, IPPK, ISCA1, IST1, ITGAV, ITGB5, JMJD6, KCTD10, KDM8, KDSR, KIF14, KIF18B, KLF16, KMT2B, KRAS, KRTAP9-6,
KRTCAP2, LARS2, LCE1F, LCE2C, LCMT1, LEMD2, LENG1, LENG8, LGALS7B, LIN37, LLPH, LRFN3, LRRC37A2, LSM14A, LYSMD1, MAPK14, MAPRE1, MBTPS2, MEAF6, MED10, MED19, MED24, MED7, METTL15, METTL17,
MIOS, MIPEP, MMGT1, MRM2, MRPL11, MRPL12, MRPL14, MRPL16, MRPL17, MRPL19, MRPL20, MRPL28, MRPL3, MRPL47, MRPL54, MRPL58, MRPL9, MRPS25, MRPS30, MRPS31, MRPS35, MRPS6, MST1, MTHFD1, MTMR4,
MTX2, MZT2A, NAA35, NASP, NDE1, NFATC2IP, NPHS1, NPM1, NR2C2AP, NRAS, NRDC, NUP35, NUP58, OR4C46, OR4N2, OR7G2, PARS2, PC, PDCD5, PEX13, PEX6, PFAS, PIK3CA, PITRM1, PMVK,
POLR3D, PPA2, PPP1CC, PPP6C, PPP6R3, PRAMEF18, PRDM10, PRDX1, PRDX2, PRKRIP1, PRORP, PRPF39, PRUNE1, PSG2, PTBP1, PTCD1, PTDSS1, PTK2, PTMS, PYURF, QRSL1, RAB10, RABIF, RABL2A, RAD54L2,
RASA4, RASGRP4, RCC1L, RCOR1, RHOA, RHOF, RNASEK, RNF31, RNF40, RPL13A, RPL15, RPL21, RPL23A, RPL35A, RPL36A, RPL6, RPL7L1, RPS10, RPS2, RPSA, RRAGA, RRN3, RSAD1, RSPH9, RTRAF,
RYR1, SAMD4B, SCG5, SCNM1, SCYL1, SDHAF1, SELENOH, SINHCAF, SIRT2, SLC25A38, SLC38A2, SLC3A2, SLC4A7, SLC7A1, SLC7A6, SMARCA2, SMG1, SMIM7, SNRPA, SNRPD3, SOWAHC, SPIC, SPNS1, SREBF1, SRRM2,
SSBP3, ST13, STXBP3, TACC3, TADA2A, TAFAZZIN, TBC1D10B, TBL1XR1, TCERG1, TEKT4, THOC6, THRAP3, TIPARP, TLCD1, TMEM11, TOR2A, TOX4, TPRKB, TRIM43, TRIP13, TRMT10C, TSLIG3B, TSLIG3C, TSPYL5, TUBB4B,
TWF1, TWNK, TXNRD1, UBC, UBE2H, UBE2V1, UBIAD1, UBR5, UNC50, UPK1A, UQCR10, USP1, UTP14A, VEZT, VPS45, VPS52, VPS54, WAC, WARS2, WDR36, WDR48, WDR62, WDR70, WWTR1, XRCC2,
YEATS2, YME1L1, YPEL1, YPEL3, ZC3H13, ZFAND5, ZFC3H1, ZNF217, ZNF225, ZNF236, ZNF284, ZNF285, ZNF593, ZNF622, ZNF793
